Organism: Drosophila melanogaster
Source: TransmiR v3, ChIP-seq

Level 1: binding at a predicted promoter (146):
dme-mir-9374, dme-mir-4910, dme-mir-4941, dme-mir-4972, dme-mir-9371, dme-mir-4968, dme-mir-9377, dme-mir-4969, dme-mir-311, dme-mir-279, dme-mir-970, dme-mir-4949, dme-mir-4980, dme-mir-375, dme-let-7, dme-mir-991, dme-mir-10404, dme-mir-307a, dme-mir-965, dme-mir-1005, dme-mir-2492, dme-mir-988, dme-mir-263a, dme-mir-184, dme-mir-4954,
dme-mir-929, dme-mir-4960, dme-mir-1017, dme-mir-4946, dme-mir-4978, dme-mir-1012, dme-mir-4982, dme-mir-9379, dme-mir-4986, dme-mir-992, dme-mir-4967, dme-mir-9c, dme-mir-11, dme-mir-996, dme-mir-4956, dme-mir-304, dme-mir-125, dme-mir-4914, dme-mir-1009, dme-mir-11182, dme-mir-92a, dme-mir-4977, dme-mir-305, dme-mir-7, dme-mir-252,
dme-mir-100, dme-mir-2280, dme-mir-9378, dme-mir-14, dme-mir-999, dme-mir-4951, dme-mir-282, dme-mir-2b-1, dme-mir-4953, dme-mir-2282, dme-mir-12, dme-mir-4971, dme-mir-4987, dme-mir-9370, dme-mir-277, dme-mir-1003, dme-mir-9382, dme-mir-190, dme-mir-3644, dme-mir-2495, dme-mir-284, dme-mir-315, dme-mir-4961, dme-mir-9a, dme-mir-303,
dme-mir-310, dme-mir-4955, dme-mir-278, dme-mir-9388, dme-mir-2493, dme-mir-283, dme-mir-276a, dme-mir-4985, dme-mir-4940, dme-mir-4913, dme-mir-4943, dme-mir-4962, dme-mir-280, dme-mir-3643, dme-mir-2281, dme-mir-312, dme-mir-4964, dme-mir-9b, dme-mir-4974, dme-mir-2498, dme-mir-4944, dme-mir-1013, dme-mir-997, dme-mir-2500, dme-mir-10,
dme-mir-4945, dme-mir-33, dme-mir-1006, dme-mir-281-1, dme-mir-4973, dme-bantam, dme-mir-275, dme-mir-308, dme-mir-4947, dme-mir-986, dme-mir-34, dme-mir-932, dme-mir-306, dme-mir-2a-2, dme-mir-4957, dme-mir-998, dme-mir-1001, dme-mir-2489, dme-mir-982, dme-mir-92b, dme-mir-3642, dme-mir-4975, dme-mir-956, dme-mir-9384, dme-mir-4959,
dme-mir-4912, dme-mir-281-2, dme-mir-9373, dme-mir-1015, dme-mir-2b-2, dme-mir-313, dme-mir-79, dme-mir-1010, dme-mir-2491, dme-mir-980, dme-mir-1004, dme-mir-8, dme-mir-987, dme-mir-iab-4, dme-mir-967, dme-mir-4984, dme-mir-9380, dme-mir-2283, dme-mir-4958, dme-mir-276b, dme-mir-2a-1

Transcription factor: Jarid2 (Jumonji, AT rich interactive domain 2)
